# 456 min post first-cleavage Ce

Organism: Caenorhabditis elegans
Source: WormBase development annotations

The time period encompassing the 456th minute post first cleavage at 20 Centigrade with respect to Sulston's lineage tree.

Genes expressed at this stage: WBPaper00040986 (56):
- gadr-1 (pseudo)
- rad-54.L2 (Helicase ARIP4;Helicase ATP-binding domain-containing protein)
- pgp-3 (Multidrug resistance protein pgp-3)
- pal-1 (Homeobox protein pal-1)
- fkh-4 (Forkhead box protein fkh-4)
- dsl-1 (Delta-like protein dsl-1)
- myrf-2 (Myelin regulatory factor homolog 2, N-terminal)
- nhr-25 (Nuclear hormone receptor family member nhr-25)
- nhr-68 (NR LBD domain-containing protein;Nuclear hormone receptor family member nhr-68)
- ceh-16 (Homeobox protein engrailed-like ceh-16)
- nhr-171 (Nuclear receptor domain-containing protein)
- ceh-43 (Homeobox domain-containing protein;Homeobox protein ceh-43)
- elt-1 (GATA-type domain-containing protein;Transcription factor elt-1)
- egl-27 (Egg-laying defective protein 27;GATA-type domain-containing protein)
- lin-39 (Homeobox protein lin-39)
- unc-130 (Forkhead box protein unc-130)
- ceh-41 (Homeobox domain-containing protein)
- C50F7.5 (Basic proline-rich protein)
- egl-5 (Homeobox protein egl-5)
- ceh-21 (Homeobox protein ceh-21)
- madf-10 (MADF domain-containing protein)
- ama-1 (DNA-directed RNA polymerase II subunit RPB1)
- moe-3 (CCCH-type zinc finger protein moe-3)
- pha-4 (Defective pharyngeal development protein 4)
- sdz-28 (BTB domain-containing protein)
- tps-2 (Alpha,alpha-trehalose-phosphate synthase;Trehalose-6-phosphate phosphatase C-terminal domain-containing protein)
- eor-1 (C2H2-type domain-containing protein;Zinc finger protein)
- nfyb-1 (Nuclear transcription factor Y subunit nfyb-1)
- elt-6 (Transcription factor elt-6)
- ceh-6 (Homeobox protein ceh-6)
- nhr-23 (Nuclear hormone receptor family member nhr-23)
- rbm-26 (C3H1-type domain-containing protein;RRM domain-containing protein)
- sup-37 (C2H2-type domain-containing protein)
- ttx-3 (LIM/homeobox protein ttx-3)
- cdc-5L (Cell division cycle 5-like protein)
- glp-1 (glp-1/Notch intracellular domain)
- nhr-49 (NR LBD domain-containing protein;Nuclear hormone receptor family member nhr-49)
- attf-4 (AT hook-containing protein attf-4)
- R144.3 (C2H2-type domain-containing protein)
- alr-1 (Homeobox ARX homolog alr-1)
- dhhc-10 (Palmitoyltransferase)
- mab-5 (Homeobox protein mab-5)
- saeg-2 (Suppressor of activated egl-4 protein 2)
- swsn-7 (ARID domain-containing protein;SWI/SNF chromatin remodeling complex subunit swsn-7)
- nhr-69 (Nuclear hormone receptor family member nhr-69)
- cep-1 (Transcription factor cep-1)
- tbx-8 (T-box transcription factor tbx-8)
- lsy-27 (Zinc finger protein lsy-27)
- zip-8 (bZIP transcription factor 8)
- cnd-1 (Neurogenic differentiation factor 1)
- F21D5.9 (C2H2-type domain-containing protein)
- C25D7.10 (TPT domain-containing protein)
- die-1 (C2H2-type domain-containing protein)
- lin-26 (Transcription factor lin-26)
- ges-1 (Gut esterase 1)
- mnm-2 (Zinc finger protein mnm-2)

Identifier: WBls:0000567
Parent terms: is a occurrent; is a C. elegans life stage occurring during 1.5-fold embryo; part of 1.5-fold embryo Ce
